# Scott syndrome

Organism: Homo sapiens
Source: Enrichr library Rare Diseases GeneRIF Gene Lists
Set type: genes associated with a disease
Resource: https://www.ncbi.nlm.nih.gov/gene/about-generif

Genes (12):
- ITGB3 (integrin subunit beta 3)
- PLSCR1 (phospholipid scramblase 1)
- F3 (coagulation factor III, tissue factor)
- ITGA2B (integrin subunit alpha 2b)
- F2 (coagulation factor II, thrombin)
- ANO1 (anoctamin 1)
- ADAM17 (ADAM metallopeptidase domain 17)
- EGF (epidermal growth factor)
- ABCA1 (ATP binding cassette subfamily A member 1)
- MAPK8 (mitogen-activated protein kinase 8)
- ANO6 (anoctamin 6)
- FGD1 (FYVE, RhoGEF and PH domain containing 1)
